# Mesenchymal cell, Brain, Glioma

Organism: Mus musculus
Source: CellMarker 2.0
Tissue: Brain
Condition: Glioma

Marker genes (3):
- Cd44 (CD44 antigen): experiment (PMID 34399888)
- S100a4 (S100 calcium binding protein A4): experiment (PMID 34399888)
- Vim (vimentin): experiment (PMID 34399888)

Cell Ontology: CL:0008019
Papers: NF1 regulates mesenchymal glioblastoma plasticity and aggressiveness through the AP-1 transcription factor FOSL1. eLife 2021 (PMID 34399888)
